Organism: Homo sapiens
Source: Human Phenotype Ontology gene annotations

Genes with this phenotype in their diseases (1):
- FEM1B (fem-1 homolog B): neurodevelopmental disorder with behavioral, ear, and skeletal abnormalities (OMIM:621263, 1/1)

Phenotype: Mild expressive language delay
A mild delay in the acquisition of the ability to use language to communicate needs, wishes, or thoughts.
Identifier: HP:0011346
Parent terms: is a Expressive language delay
